Organism: Homo sapiens
Source: miEAA, NPInter mature

microRNAs (17):
hsa-miR-30a-3p, hsa-miR-1972, hsa-miR-30b-3p, hsa-miR-92a-2-5p, hsa-miR-486-3p, hsa-miR-1825, hsa-miR-30d-3p, hsa-miR-493-3p, hsa-miR-3131, hsa-miR-30e-3p, hsa-miR-4264, hsa-miR-1205, hsa-miR-29b-2-5p, hsa-miR-596, hsa-miR-3151-5p, hsa-miR-30c-1-3p, hsa-miR-3065-3p

microRNA set: STARD3
